Organism: Xenopus laevis
Source: Alliance of Genome Resources disease annotations
Evidence codes: IEA electronic annotation

Associated genes (2):
- mrps25.L (mitochondrial ribosomal protein S25 L homeolog): implicated via orthology, IEA based on MRPS25 (Hsa)
- mrps25.S (mitochondrial ribosomal protein S25 S homeolog): implicated via orthology, IEA based on MRPS25 (Hsa)

Disease: combined oxidative phosphorylation deficiency 50
A combined oxidative phosphorylation deficiency that has material basis in homozygous or compound heterozygous mutation in the MRPS25 gene on chromosome 3p25.1.
Identifier: DOID:0112111
Synonyms: COXPD50
Parent terms: is a autosomal recessive disease; is a combined oxidative phosphorylation deficiency
